polyprenol biosynthetic process
Aspergillus nidulans FGSC A4, Gene Ontology annotations

The chemical reactions and pathways resulting in the formation of polyprenols, prenols with more than 4 isoprenoid residues, which may be all-trans, or a mixture of cis and trans.

Identifier: GO:0016094
Synonyms: polyprenol anabolism; polyprenol biosynthesis; polyprenol formation; polyprenol synthesis
Parent terms: is a isoprenoid biosynthetic process; is a polyprenol metabolic process; is a alcohol biosynthetic process
Aspect: biological process
Evidence codes: IBA biological aspect of ancestor

Genes annotated directly (1):
- ANIA_05600 (undecaprenyl diphosphate synthase family protein): involved in, IBA
